# endocrine cell

Organism: Drosophila melanogaster
Source: FlyEnrichr library Anatomy GeneRIF
Set type: genes linked to the term through PubMed papers that mention both

Genes (9):
Atg16, CG12744, Itpr, Lk, mir-125, N, Piezo, robo1, sli
